Organism: Homo sapiens
Source: miEAA, NPInter mature

microRNAs (13):
- hsa-miR-670-3p
- hsa-miR-149-3p
- hsa-miR-4322
- hsa-miR-4265
- hsa-miR-1827
- hsa-miR-299-3p
- hsa-miR-3154
- hsa-miR-764
- hsa-miR-125a-3p
- hsa-miR-4296
- hsa-miR-31-3p
- hsa-miR-125b-1-3p
- hsa-miR-4319

microRNA set: M6PR
